Small interfering RNA (siRNA) biogenesis
Homo sapiens, miEAA, miRPathDB Reactome mature

microRNAs (36):
hsa-let-7a-5p, hsa-miR-101-3p, hsa-miR-103a-3p, hsa-miR-107, hsa-miR-126-5p, hsa-miR-130b-3p, hsa-miR-148a-3p, hsa-miR-148b-3p, hsa-miR-152-3p, hsa-miR-15a-5p, hsa-miR-15b-5p, hsa-miR-195-5p, hsa-miR-19a-3p, hsa-miR-21-5p, hsa-miR-2115-5p, hsa-miR-221-3p, hsa-miR-29a-3p, hsa-miR-31-3p, hsa-miR-3121-3p, hsa-miR-323a-3p, hsa-miR-325, hsa-miR-330-3p, hsa-miR-3616-3p, hsa-miR-382-3p, hsa-miR-424-5p,
hsa-miR-4795-3p, hsa-miR-497-5p, hsa-miR-516a-3p, hsa-miR-516b-3p, hsa-miR-582-5p, hsa-miR-628-3p, hsa-miR-652-3p, hsa-miR-671-5p, hsa-miR-6828-3p, hsa-miR-7162-5p, hsa-miR-99a-5p
